RAB1B
Homo sapiens, miEAA, NPInter mature

microRNAs (28):
- hsa-miR-425-3p
- hsa-miR-520f-3p
- hsa-miR-4298
- hsa-miR-502-3p
- hsa-miR-3158-3p
- hsa-miR-320e
- hsa-miR-551b-3p
- hsa-miR-520a-3p
- hsa-miR-628-3p
- hsa-miR-874-3p
- hsa-miR-185-3p
- hsa-miR-520c-3p
- hsa-miR-300
- hsa-miR-3119
- hsa-miR-365a-3p
- hsa-miR-877-3p
- hsa-miR-1207-3p
- hsa-miR-650
- hsa-miR-15b-5p
- hsa-miR-381-3p
- hsa-miR-324-3p
- hsa-miR-3138
- hsa-miR-587
- hsa-miR-520d-3p
- hsa-miR-31-3p
- hsa-miR-520b-3p
- hsa-miR-3120-3p
- hsa-miR-1302
